CFPAC-1
Homo sapiens, Harmonizome dataset COSMIC Cell Line Gene Mutation Profiles

This line was derived from a pancreatic duct adenocarcinoma (liver metastasis) from a patient with cystic fibrosis. (BRENDA Tissue and Enzyme Source Ontology, BTO_0004738)

Set type: cell line
Association: gene-cell line associations by mutation of gene in cell line
Measurement: gene mutation by data aggregation

Genes (232):
ABCA4, ACP1, ACP4, ADGRA1, ADGRG7, AGK, AGXT, ALG5, ANK3, AP2A1, AP2B1, APBA2, ARNT, ARSI, ASPN, ASPSCR1, ATN1, AXIN2, BCAR3, BDNF, BRD2, BTBD8, C7, CAPN10, CAPRIN2,
CCL8, CDH13, CDH18, CDSN, CELSR1, CELSR2, CFTR, CHRNA7, CIAO3, CLASP1, CLUH, CNKSR3, CNTNAP4, COL11A2, COL17A1, COL20A1, COL5A2, COX7A2, CPXM2, CRISP3, CYP27B1, CYP4A11, DLGAP2, DLGAP4, DMGDH,
DNAH17, DNAJC5, DNER, DNMBP, ECT2L, EDN2, EFCAB5, EFNA5, ENPP1, EPHA2, EPHA7, EPHA8, EYA1, F11, FAM111B, FAM13C, FBXW2, FJX1, GARIN4, GEMIN5, GLYAT, GOLGA6C, GPN1, GRID1, H2BC1,
HCFC1, HERC2, HFM1, HLA-B, HMMR, HOOK1, HOOK2, HOXA2, HSPG2, IFT22, IL16, IL21, IL27RA, INSL6, INSYN2B, ISM2, ITGAV, ITGB4, JADE1, KATNIP, KIAA1671, KIR3DL3, KPNA7, KRAS, KRTAP1-3,
LAG3, LCN2, LGMN, LILRB3, LRP1B, LRRK2, LSS, LYPLA1, LYST, MACF1, MAGI2, MAP7D3, MASP1, MAT1A, MATN2, MC5R, MDGA2, MEPCE, MMRN1, MON2, MRPS2, MSLNL, MUC12, MUC4, MUCL3,
MYH6, MYO1C, MYOM2, NBPF10, NCOA2, NFKBIA, NLRC5, NOL9, NOP58, NOX5, NPC1, NRP2, OR11H6, OR1L4, OR1L6, OR4C46, OR6M1, OTX2, PABPC1, PADI2, PALM, PANX3, PAPOLA, PARP8, PCDHA2,
PCDHB18P, PDCD11, PDPK1, PGC, PGLS, PGRMC2, PGS1, PHGDH, PIGL, PIK3R1, PKD1, PLA2G3, PLEKHM1, PLXNB2, PNKD, POLL, POMC, PPFIA1, PPM1E, PPP1R37, PPP2R2D, PRB1, PRKDC, PTGER3, PTTG2,
RBL2, RETSAT, RIN2, RNF40, RP1L1, RTBDN, SAFB, SCRN2, SDR39U1, SEC16B, SEMA3A, SEMA4A, SEPSECS, SETBP1, SHC1, SIDT1, SLC38A10, SLC44A4, SMOC2, SNX32, SORCS2, SPAG9, SRRT, SSU72, STAU1,
STRIP2, SUGP2, SYDE2, SYNE2, TARS3, TBCD, TCHH, TDRD1, TENM4, TGOLN2, TMEM221, TNS3, TONSL, TP53, TPRG1L, TRIM49B, TRIM54, TRIM56, UBE2J1, UNK, WASF3, WDFY4, YIPF3, ZBED2, ZC3H7A,
ZFHX4, ZFP69B, ZFYVE16, ZNF2, ZNF511, ZNF721, ZNF786
